# agenesis

Organism: Homo sapiens
Source: Harmonizome dataset GeneRIF Biological Term Annotations
Set type: biological term
Association: gene-biological term associations from literature-supported statements describing functions of genes
Measurement: association by literature curation

Genes (45):
ALX3, ALX4, ARX, AXIN2, CDH1, CELSR1, CFTR, CHDH, CKB, DHCR7, DVL2, EDA, FGF10, FGF3, FGFR1, FGFR2, FOXE1, GATA6, GDNF, GLI3, HNF1B, IRF6, ITGA8, L1CAM, MMP1,
MMP20, MNX1, MSX1, NFIA, PAX6, PAX9, PDX1, PLD2, PTF1A, RET, SLC12A6, SLC25A1, SLC29A3, SOX10, TBXT, TGFB3, TGIF1, TNF, WNT10A, WT1
